Organism: Rattus norvegicus
Source: Alliance of Genome Resources disease annotations
Evidence codes: IEA electronic annotation

Associated genes (1):
- Kras (KRAS proto-oncogene, GTPase): implicated via orthology, IEA based on KRAS (Hsa)

Disease: cardiofaciocutaneous syndrome 2
A cardiofaciocutaneous syndrome that has material basis in heterozygous mutation in the KRAS gene on chromosome 12p12.1.
Identifier: DOID:0111461
Synonyms: CFC2
Parent terms: is a autosomal dominant disease; is a cardiofaciocutaneous syndrome
